# Penetrating Wounds

Organism: Rattus norvegicus
Source: Rat Genome Database disease ontology annotations
Evidence codes: IDA direct assay; IEP expression pattern; ISO sequence orthology

Wounds caused by objects penetrating the skin.

Genes annotated directly (16):
- C3 (complement C3): treatment, ISO PMID:22007700
- Cd36 (CD36 molecule): ISO PMID:21803601
- Cd40lg (CD40 ligand): treatment, IDA PMID:25153915
- Cxcl12 (C-X-C motif chemokine ligand 12): ISO PMID:17950070
- Epo (erythropoietin): treatment, ISO PMID:21326299
- Fgf10 (fibroblast growth factor 10): treatment, ISO PMID:10417753
- Hgf (hepatocyte growth factor): ISO from CTD PMID:12890377
- Icam1 (intercellular adhesion molecule 1): IEP PMID:20638379
- Il10 (interleukin 10): IDA PMID:26101070
- Mmp3 (matrix metallopeptidase 3): IEP PMID:21649785
- Pecam1 (platelet and endothelial cell adhesion molecule 1): ISO PMID:22092840; ISO PMID:22615899
- Pgf (placental growth factor): ISO PMID:17194893
- Serpine1 (serpin family E member 1): IEP PMID:25794881
- Slpi (secretory leukocyte peptidase inhibitor): IEP PMID:22020578
- Tnf (tumor necrosis factor): IEP PMID:26101070
- Xdh (xanthine dehydrogenase): treatment, IEP PMID:8121173

Further genes annotated to more specific terms (8):
Pdgfb Vim Fgfr1 Neo1 Gfap Fgf2 Entpd1 Rgma

Identifier: DOID:9000656
Synonyms: Penetrating Wound
Parent terms: is a Wounds and Injuries
Child terms with annotated genes: Penetrating Head Injuries (5); Penetrating Eye Injuries (3)
